Gene list: Vasculature-epithelial Cell
Species: Homo sapiens
Database: Enrichr library Tabula Sapiens
Set type: marker genes of a cell type
Resource: https://tabula-sapiens-portal.ds.czbiohub.org/

Genes (100):
TMSB4X RPL7 RPS8 KRT18 RPS11 S100A6 SERPING1 RPL36 RPL27A FTH1 RPS20 RPL37 EEF1A1 RPL39 RPL14 MT1E RPS23 NNMT RPS25 S100A10 RPLP2 FOS RPS21 RPL18A C3
MT-ATP6 RPS29 RPS27A RPS15A RPL32 PTMA FAU FTL UBA52 TPT1 RPL18 RPL26 RPL41 TIMP1 RPS27 MT-CO2 MT-ND4 MT-CYB RPL6 MT2A RPL35A RPL21 RPL34 MT-CO3 RPL30
RPL35 NACA ADIRF RPS6 CST3 RPS3 MT-ND3 RPL37A RPS7 B2M RPS13 RPS4X RPL13A IFITM3 RPL9 RPL23A ACTG1 RPL3 EIF1 RPL7A SLPI RPS16 RPSA RPS14 RPS5
MT-CO1 RACK1 RPL10A RPL19 RPS2 RARRES1 RPL8 PLA2G2A RPS9 RPL11 RPL29 RPS18 RPL12 RPS24 RPLP1 RPS15 RPL15 RPS28 RPS26 RPL5 RPL28 RPS3A RPS19 ITLN1 RPLP0
